GO term: guanine phosphoribosyltransferase activity
Species: Escherichia coli K-12
Database: Gene Ontology annotations
Description: Catalysis of the reaction: GMP + diphosphate = guanine + 5-phospho-alpha-D-ribose 1-diphosphate.
Identifier: GO:0052657
Parent terms: is a purine phosphoribosyltransferase activity
Aspect: molecular function
Evidence codes: EXP inferred from experiment; IDA direct assay; IEA electronic annotation

Genes annotated directly (2):
- gpt (xanthine-guanine phsophoribosyltransferase): enables, EXP PMID:3886014; EXP PMID:9100006; IEA
- hpt (hypoxanthine phosphoribosyltransferase): enables, IDA PMID:12070315; IEA
